# ZNF683 (zinc finger protein 683)

Organism: Homo sapiens
Source: ChEA3 tissue library, endocrine glands
Content: genes co-expressed with the factor in samples of this tissue

Co-expressed genes (300):
IGLV4-60, IGLC6, KIR2DS2, IGLC3, IGHV1-46, IGKV2-30, IGHV3-41, IGLV7-46, IGLV3-10, CH17-212P11.5, IGLV7-43, IGLV2-8, IGHG1, GZMH, IGLV1-41, IGLV2-18, IGKV2-29, IGHJ1, IGLV3-27, IGLV3-9, KIR2DL2, TRDV1, IGLJ3, IGKV1-33, IGLV1-47,
IGHV1OR15-9, IGKV1D-37, IGKV1-8, IGHJ6, IGLV9-49, TRGC1, IGKV1D-27, RP11-294C11.5, IGKC, CH17-212P11.8, AC233755.2, IGKV6-21, IGKV1-39, IGHV5-78, IGKV1D-17, IGHV3-71, IGLV3-22, IGHA1, IGHV1OR15-2, IGKV1-6, IGKV1-5, IGKV1OR2-6, IGHV3-25, TRGC2, IGKV1OR9-1,
IGLV3-21, IGHV4-55, IGHV3-54, IGHV3-7, IGKV6D-21, IGHV1OR15-1, RP11-294C11.4, HLA-DPA1, IGLV6-57, IGLC2, CXCL9, IGLV2-14, IGHV1OR15-4, RP11-361C13.1, IGLV3-1, CH17-212P11.4, IGHV3-30, MRGPRX2, HLA-DPA3, IGHV3-21, HLA-DQB1, IGKV1-16, IGLV1-50, IGLV4-69, IGHV3-20,
TRGV10, IGKV1-12, IGLJ1, TRAV12-1, IGHV3-38, TRAV2, IGKV2-40, GZMA, IGHG3, DERL3, IGHV1OR16-4, IGHV3OR15-7, IGLV1-40, IGHJ2, IGHV1-17, IGKV1-9, HLA-DRB5, IGHV1-18, IGHJ4, IGHM, IGKV2D-26, RP11-686D22.10, IGKV1OR22-1, CXCR3, IGHV3-33,
SFTPB, CD1B, IGHV4-59, IGKV2D-40, FAM30C, CD8A, IGHA2, CD1E, IGHV5-51, IGHV1-2, IGHV3-74, RTP5, IGHV2-70, IGKV2D-30, CD7, TRBC2, IGKV2-24, IGKV4-1, IGKV2-28, CXCL11, IGHV3-63, CXorf65, IGKJ4, FCRL6, HLA-DPB1,
IGHV1-67, IGHV3-66, IGHV3-23, IL2RB, TRBV4-1, NKG7, CCR5, IGLC1, IGKV1-27, IGKV1D-8, IGHV3OR16-15, UBD, IGHV3-35, IGHV3-53, CD2, HLA-DRA, TRBJ1-6, IL2RG, IGLV3-25, B2M, IGHGP, RP11-812E19.9, IGHJ5, IGKV1D-39, TRAV25,
GPR25, RP11-1094M14.8, IGHV1-45, CD3E, TRBV20-1, IGKV3-11, HLA-DOA, PDCD1, IGHD, IGHV3-49, SLAMF8, HLA-F, FAM30B, IGLV5-48, IGKJ5, IGKV2D-28, IGLJ2, TRAV41, OR2I1, ADGRG5, IGHV6-1, IGHJ3P, CLEC6A, IGLV2-5, KIR3DS1,
IGHJ3, KIR3DL3, IGLV3-6, OR13A1, UBASH3A, CD19, CD74, IGHV3-22, CHI3L1, HLA-B, RP11-436H11.1, IGHV3-62, IGHV3-73, IGLV2-33, TRBV3-1, TRBV12-3, TRBJ1-4, IGLL5, IGLV3-16, IGKV1D-16, LCK, TRBC1, IGLC7, RP11-520P18.1, TRBV14,
CCR8, IGHV3-64, RP11-399N22.3, IGHV3-72, TRAV5, TPSG1, CD37, IGHV2-26, HLA-DRB1, ABCG5, CCL4, IGHV3-60, IGHV1-69, IGHV4-34, SH2D1A, APOL1, HSPE1P18, IGKV1D-35, IGHV3-42, IGHG2, CIMAP1B, TRAV29DV5, CORO1A, PTPRCAP, GZMK,
UBA52P5, IGKV3-15, TBXT, ADGRE5, RP4-597N16.1, RP11-297B17.2, RP4-742C19.12, IGLV1-51, CD3D, IGHV7-34-1, IGHV3-11, RPL7P39, BPIFB9P, HLA-DOB, IGHV1-12, TRBJ1-1, RASAL3, IGKV3-20, XCL1, MAP4K1, HLA-DMA, TRBV29-1, RP11-163G10.2, TRBV2, RP3-406A7.3,
IGHV1OR16-1, TRBJ1-3, RP11-40H20.5, IGKV1-17, NAP1L4P3, FCRL4, AC136616.3, RP11-545E8.1, EVI2B, GDF5, IGHV7-56, TRAV38-2DV8, JCHAIN, IGLV8-61, ZAP70, TRBV9, CD300LD, HLA-DMB, CD8B, GPSM3, TRDV2, IGLV5-37, IGKV2D-29, RPS8P3, IGHV4-61,
TIGIT, ARHGAP42, CTSS, IGHV4-31, TRBV19, CCR2, FTH1P22, IGHV3-48, RPS20P14, SLITRK6, KIR3DL2, RP11-259F16.3, CSNK1A1P1, YWHAZP5, TRAV8-6, IGHV4-39, RPS10P16, ADAMDEC1, POLR3GL, IGLV10-54, UQCRBP1, RP11-445N18.3, IGKV1D-43, IGLV2-11, TRBJ1-5
